Compound: (S)-(-)-BAY K 8644
Species: Homo sapiens
Database: Probes & Drugs

Targets (4):
- CACNA1D (calcium voltage-gated channel subunit alpha1 D): activator
- CACNA1C (calcium voltage-gated channel subunit alpha1 C): activator
- CACNA1F (calcium voltage-gated channel subunit alpha1 F): activator
- CACNA1S (calcium voltage-gated channel subunit alpha1 S): activator
